GOBP_POSITIVE_REGULATION_OF_CELLULAR_SENESCENCE
Mus musculus, MSigDB 2026.2.Mm, GO biological process

positive regulation of cellular senescence

Exact source: GO:2000774

Members (14):
- Abi3 (ABI family member 3)
- Arg2 (arginase type II)
- B2m (beta-2 microglobulin)
- Cgas (cyclic GMP-AMP synthase)
- Eef1e1 (eukaryotic translation elongation factor 1 epsilon 1)
- Ilk (integrin linked kinase)
- Kras (Kras proto-oncogene, GTPase)
- Morc3 (microrchidia 3)
- Mtor (mechanistic target of rapamycin kinase)
- Pawr (pro-apoptotic WT1 regulator)
- Sirt1 (sirtuin 1)
- Sirt6 (sirtuin 6)
- Trp53 (transformation related protein 53)
- Ypel3 (yippee like 3)
